Organism: Homo sapiens
Source: ChEA3 tissue library, breast
Content: genes co-expressed with the factor in samples of this tissue

Co-expressed genes (300):
RP11-22N12.2, GAPDHP26, LRFN2, CACNG2, KLK1, GUSBP4, RPL5P33, DCAF12L2, SLC22A2, IGHVII-31-1, NPFF, HTR6, CTBP2P6, OR2G6, SAPCD2P4, PABPN1L, RP11-73M18.11, AE000658.25, KLHL32, FRMD1, OR6C3, CTD-2509G16.1, ITGB7, IGHVII-30-1, PIK3R5,
SPATA3, CDRT15P1, GJD3, GPX5, RP11-468E2.6, OR5M12P, CRIPTOP7, CH17-184J24.1, CEACAMP3, PAWRP1, RP11-368M16.5, ASCL5, IPPKP1, DNAJC19P2, EEF1DP8, RP11-453D16.1, RP11-64C12.9, RP11-261B23.1, DUX4L12, RP11-359P18.8, POU5F1P2, GEMIN2P1, RP11-31H15.2, TBC1D3P6, TRMT112P7,
VGLL2, RFKP1, RP11-357G3.1, OR9G9, SLC47A1P1, PCDHA12, CSTP1, AP000350.7, RP11-85L21.5, COX11P1, UBA52P5, AHCYP4, KRTAP23-1, UBQLN4P1, GS1-388B5.5, H2ACP1, AC092568.1, AZIN2, RP11-260A9.1, CDK2AP2P2, SRIP1, ZFYVE9P2, RP11-793H13.10, YJU2, OR13C6P,
OR2W5, RPS12P27, RP11-5P18.11, RP11-34H11.3, THAP7, ABT1P1, RP5-1025A1.2, HAND1, AP000457.2, LRRC14, OR7G1, SNX18P27, RP11-332G1.1, OR1M4P, GGN, OR2W4P, MTCO2P24, MARK2P14, OR1L8, CCKAR, RP11-59K5.1, OR10G3, CHCHD2P8, OR2S1P, IGLV3-30,
CRTC2, SMARCD1, H2AZP1, RP11-314A15.2, RP4-657M3.2, FMO8P, WI2-2334D6.1, SAPCD2P2, MTND1P26, LL0XNC01-221F2.2, PRLHR, SPMIP10, RP11-340I6.4, IFNWP2, MYH7, ANHX, Z84721.4, BUB1B-PAK6, TMEM247, GS1-388B5.4, DUX4, SALL4P5, KIF5A, EEF1GP7, MLNR,
RP11-326L9.2, RPSAP57, ENTR1P2, TNP1, TREHP1, IGLCOR22-2, RP11-218C23.1, RP11-173E2.1, CES1P2, PDX1, RP11-438F14.10, RP11-467D10.2, KLHL18, TRBVB, PCDHA2, KHDC1P1, DND1P1, PITX2, STAR, RP5-879K22.1, RPS2P28, PNMA6A, RP11-812E19.5, RHBDL3, RP11-876N24.1,
BHLHA9, AC006499.3, MYBBP1A, RP11-69H7.2, GSX2, OR2G2, NIPA2P5, OR7E66P, OR8A3P, RP11-379K17.2, IQCC, SPHKAP, ZNF585A, REG3A, PEX16, RP11-123G9.1, AC018641.7, ELFN1, TAAR6, IHH, MAGEB1, RSPO3, HCRTR1, MTCO1P51, NXF3,
OR6C1, RP1-31B8.1, LMAN2, ZDHHC19, CTC-479C5.6, UGT1A2P, CAPNS1P1, ZIC3, HDGFL1, RP11-3L10.3, RBAK-RBAKDN, RP11-408E5.6, AC018717.2, RP11-679I18.4, LIN9, RP11-137P24.5, SDR9C7, MTND4LP24, HNRNPA1P20, RP11-97O12.3, OR8A2P, FBLL1, RP11-419L9.1, OR4C1P, RP11-405F3.2,
FAM25EP, CFAP144P2, POM121L14P, LL0XNC01-116E7.1, ATP6V0E1P2, IGKV1OR2-108, XTBD1P2, MBD3L4, HNRNPA1P35, ZNF861P, OR10C1, OR7E104P, LYZL1, OR10AD1, GSTA10P, MTCO1P35, PRAMEF8, RP11-49K24.5, RP11-670N15.2, RP11-74M13.6, RP11-259G18.1, RP11-941H19.1, OR6D1P, HES3, AC023908.1,
A3GALT2, ANKRD54P1, ATP6V1G1P3, RPS3P7, OR5AU1, CH17-248H7.3, HNRNPA1P2, CEACAMP6, RP11-710E1.1, TUBA3GP, FAM182B, RP11-18B16.1, RPL7P43, GGTLC2, PROP1, OR5P3, CIMAP2, ZNHIT1P1, GDF6, RP4-631H13.5, MAGEB18, RP3-465N24.5, FAM90A11, DAZAP2P1, CDK7P1,
CROCCP1, FAM181A, SLC25A45, GLULP6, LONRF2P2, CAP1P2, UCN3, OR10R3P, RP11-467H10.1, RP11-677O4.4, SLC32A1, RPL5P7, CCR9, INO80B, PSMC1P4, ITLN2, CTRB1, RP11-613F7.1, MBD3L3, PRSS3P3, DUS2, AC104389.32, TRAJ50, XXBAC-B33L19.15, CHRNA6,
OR4C49P, RP1-292L20.2, SPATA31D2P, TRIM62, MAF, NUTF2P8, RP11-12A20.7, MUL1, SLC6A13, OGFOD2, IGKV1OR-2, HIRAP1, RP11-790I12.6, SHISA6, AC007394.3, OR8J3, RPL7AP65, RP5-1119A7.11, HHATL, HNRNPA3P7, ADAM20P3, RPL12P10, U40455.1, RP11-565J7.1, RP11-107G24.3

Transcription factor: LHX2 (LIM homeobox 2)
